Pathway: Retinoic acid-inducible gene (RIG) I-like receptor signaling pathway
Species: Rattus norvegicus
Database: Rat Genome Database Pathway Ontology annotations
Description: This family of pattern recognition receptors are cytoplasmic proteins that recognize exogenous cytoplasmic DNA. The signaling cascades they set in motion lead to the expression of inflammatory mediators.
Identifier: PW:0000816
Parent terms: is a pattern recognition receptor mediated signaling pathway
Evidence codes: IEA electronic annotation

Genes annotated directly: IEA from KEGG (58):
- Nfkbia (NFKB inhibitor alpha)
- Tbkbp1 (TBK1 binding protein 1)
- Il12b (interleukin 12B)
- Rnf125 (ring finger protein 125)
- Mapk14 (mitogen activated protein kinase 14)
- Traf6 (TNF receptor associated factor 6)
- Irf7 (interferon regulatory factor 7)
- Tradd (TNFRSF1A-associated via death domain)
- Il12a (interleukin 12A)
- Rela (RELA proto-oncogene, NF-kB subunit)
- Rig1 (RNA sensor RIG-1)
- Ifna2 (interferon alpha 2)
- Ddx3 (DEAD-box helicase 3)
- Map3k7 (mitogen activated protein kinase kinase kinase 7)
- Tank (TRAF family member-associated NFKB activator)
- Ifih1 (interferon induced with helicase C domain 1)
- Tkfc (triokinase and FMN cyclase)
- Ifna4 (interferon, alpha 4)
- Mapk12 (mitogen-activated protein kinase 12)
- Mapk10 (mitogen activated protein kinase 10)
- Cxcl10 (C-X-C motif chemokine ligand 10)
- Irf3 (interferon regulatory factor 3)
- Ifnb1 (interferon beta 1)
- Dhx58 (DEXH-box helicase 58)
- Tnf (tumor necrosis factor)
- Pin1 (peptidylprolyl cis/trans isomerase, NIMA-interacting 1)
- Mapk9 (mitogen-activated protein kinase 9)
- Traf3 (Tnf receptor-associated factor 3)
- Trim25 (tripartite motif-containing 25)
- Ddx3y (DEAD box helicase 3, Y-linked)
- Nfkb1 (nuclear factor kappa B subunit 1)
- Fadd (Fas associated via death domain)
- Map3k1 (mitogen-activated protein kinase kinase kinase 1)
- Otud5 (OTU deubiquitinase 5)
- Casp8 (caspase 8)
- Ifnk (interferon kappa)
- Isg15 (ISG15 ubiquitin-like modifier)
- Chuk (component of inhibitor of nuclear factor kappa B kinase complex)
- Mapk13 (mitogen activated protein kinase 13)
- Ddx3x (DEAD-box helicase 3, X-linked)
- Ifna1 (interferon, alpha 1)
- Ikbkg (inhibitor of nuclear factor kappa B kinase regulatory subunit gamma)
- Mapk11 (mitogen-activated protein kinase 11)
- Nlrx1 (NLR family member X1)
- Nfkbib (NFKB inhibitor beta)
- Mapk8 (mitogen-activated protein kinase 8)
- Atg12 (autophagy related 12)
- Ripk1 (receptor interacting serine/threonine kinase 1)
- Traf2 (Tnf receptor-associated factor 2)
- Atg5 (autophagy related 5)
- Cyld (CYLD lysine 63 deubiquitinase)
- Azi2 (5-azacytidine induced 2)
- Tbk1 (TANK-binding kinase 1)
- Mavs (mitochondrial antiviral signaling protein)
- Ifna4l1 (interferon, alpha 4 like 1)
- Ikbkb (inhibitor of nuclear factor kappa B kinase subunit beta)
- Ikbke (inhibitor of nuclear factor kappa B kinase subunit epsilon)
- Ifna5 (interferon, alpha 5)
